# PARP Inhibitor

Organism: Homo sapiens
Source: Enrichr library MAGMA Drugs and Diseases
Set type: genes mapped to variants associated with a trait
Resource: https://github.com/nybell/drugsets/tree/main/DATA/GENESETS

Genes (9):
- BRCA2 (BRCA2 DNA repair associated)
- PARP2 (poly(ADP-ribose) polymerase 2)
- PTEN (phosphatase and tensin homolog)
- ATM (ATM serine/threonine kinase)
- SLFN11 (schlafen family member 11)
- ATR (ATR checkpoint kinase)
- BRCA1 (BRCA1 DNA repair associated)
- IDH1 (isocitrate dehydrogenase (NADP(+)) 1)
- PARP1 (poly(ADP-ribose) polymerase 1)
